Compounds and their targets, Probes & Drugs
Organism: Homo sapiens

N-Acetyl-L-Glutamate: KMT2A (biochemical pActivity 4.55); OR51E2 (cellular pActivity 9.64)
PD227478: KMT2A (biochemical pActivity 4.57); MEN1 (biochemical pActivity 4.57); CAWG_05553 (cellular pActivity 5.53)
E-101: KMT2A (biochemical pActivity 4.57); MEN1 (biochemical pActivity 4.57); PMP22 (biochemical pActivity 4.32)
ML041: KMT2A (biochemical pActivity 4.6); BCL2A1 (biochemical pActivity 6.46); MAPT (biochemical pActivity 5.0)
Nodon: KMT2A (biochemical pActivity 4.6); MEN1 (biochemical pActivity 4.6)
BITERTANOL: KMT2A (biochemical pActivity 4.6); MEN1 (biochemical pActivity 4.6)
WAY-647360: KMT2A (biochemical pActivity 4.6); MEN1 (biochemical pActivity 4.6)
WAY-313535: KMT2A (biochemical pActivity 4.6); MEN1 (biochemical pActivity 4.6)
WAY-297304: KMT2A (biochemical pActivity 4.6); MEN1 (biochemical pActivity 4.6)
PD216956: KMT2A (biochemical pActivity 4.6); MEN1 (biochemical pActivity 4.6)
PD229161: KMT2A (biochemical pActivity 4.6); MEN1 (biochemical pActivity 4.6)
PD231339: KMT2A (biochemical pActivity 4.6); MEN1 (biochemical pActivity 4.6)
PD233107: KMT2A (biochemical pActivity 4.6); MEN1 (biochemical pActivity 4.6)
PD233785: KMT2A (biochemical pActivity 4.6); MEN1 (biochemical pActivity 4.6); ALDH1A1 (biochemical pActivity 4.7)
PD229544: KMT2A (biochemical pActivity 4.6); MEN1 (biochemical pActivity 4.6); FTL (biochemical pActivity 4.55)
NICOTREDOLE: KMT2A (biochemical pActivity 4.65); MEN1 (biochemical pActivity 4.65)
Compound W: KMT2A (biochemical pActivity 4.65); MEN1 (biochemical pActivity 4.65)
DAB: KMT2A (biochemical pActivity 4.65); MEN1 (biochemical pActivity 4.65)
CYCLIRAMINE: KMT2A (biochemical pActivity 4.65); MEN1 (biochemical pActivity 4.65)
Methfuroxam: KMT2A (biochemical pActivity 4.65); MEN1 (biochemical pActivity 4.65)
PD160200: KMT2A (biochemical pActivity 4.65); MEN1 (biochemical pActivity 4.65)
Tetrasul: KMT2A (biochemical pActivity 4.65); MEN1 (biochemical pActivity 4.65); ADRA2C (agonist)
PD227080: KMT2A (biochemical pActivity 4.65); MEN1 (biochemical pActivity 4.65); CAWG_05553 (cellular pActivity 5.45)
WAY-217773: KMT2A (biochemical pActivity 4.65); MEN1 (biochemical pActivity 4.65); FBA (biochemical pActivity 4.55)
Dichlorophenyl-ABA: KMT2A (biochemical pActivity 4.65); MEN1 (biochemical pActivity 4.65); FBA (biochemical pActivity 4.75)
BENODANIL: KMT2A (biochemical pActivity 4.7); MEN1 (biochemical pActivity 4.7)
WAY-333953: KMT2A (biochemical pActivity 4.7); MEN1 (biochemical pActivity 4.7)
WAY-304629: KMT2A (biochemical pActivity 4.7); MEN1 (biochemical pActivity 4.7)
METOBROMURON: KMT2A (biochemical pActivity 4.7); MEN1 (biochemical pActivity 4.7)
PD226609: KMT2A (biochemical pActivity 4.7); MEN1 (biochemical pActivity 4.7); HCRTR1 (cellular pActivity 6.01)
PD120225: KMT2A (biochemical pActivity 4.7); MEN1 (biochemical pActivity 4.7); MAPT (biochemical pActivity 4.75)
WAY-603221: KMT2A (biochemical pActivity 4.7); MEN1 (biochemical pActivity 4.7); MAPT (biochemical pActivity 4.8)
PD233321: KMT2A (biochemical pActivity 4.7); MEN1 (biochemical pActivity 4.7); MAPT (biochemical pActivity 5.05)
WAY-274364: KMT2A (biochemical pActivity 4.7); MEN1 (biochemical pActivity 4.7); RORC (biochemical pActivity 5.92)
WAY-384188: KMT2A (biochemical pActivity 4.75); ALDH1A1 (biochemical pActivity 6.1); IMPA1 (biochemical pActivity 4.9)
ML344 Analog: KMT2A (biochemical pActivity 4.75); MEN1 (biochemical pActivity 4.75)
WAY-627520: KMT2A (biochemical pActivity 4.75); MEN1 (biochemical pActivity 4.75)
BiCAPPA: KMT2A (biochemical pActivity 4.75); MEN1 (biochemical pActivity 4.75)
PD229750: KMT2A (biochemical pActivity 4.75); MEN1 (biochemical pActivity 4.75)
PD231290: KMT2A (biochemical pActivity 4.75); MEN1 (biochemical pActivity 4.75)
